glyoxylate cycle
Saccharomyces cerevisiae S288C, Gene Ontology annotations

A modification of the TCA cycle occurring in some plants and microorganisms, in which isocitrate is cleaved to glyoxylate and succinate. Glyoxylate can then react with acetyl-CoA to form malate.

Identifier: GO:0006097
Synonyms: glyoxylate bypass
Parent terms: is a carbohydrate metabolic process; is a glyoxylate metabolic process
Aspect: biological process
Evidence codes: IBA biological aspect of ancestor; IEA electronic annotation; IMP mutant phenotype; RCA reviewed computational analysis

Genes annotated directly (4):
- LEU2 (3-isopropylmalate dehydrogenase): involved in, IMP PMID:23642236
- MLS1 (malate synthase MLS1): involved in, IMP PMID:23642236; IMP PMID:8878673; IEA; IBA; 1 more
- DAL7 (malate synthase DAL7): involved in, IEA; IBA; RCA
- ICL1 (isocitrate lyase 1): involved in, IMP PMID:8878673; IBA; IEA; RCA

Genes annotated directly: involved in, RCA (5):
- ACO2 (aconitate hydratase ACO2)
- ACO1 (aconitate hydratase ACO1)
- MDH3 (malate dehydrogenase MDH3)
- MDH2 (malate dehydrogenase MDH2)
- CIT2 (citrate (Si)-synthase CIT2)
